endosome membrane
Homo sapiens, Harmonizome dataset COMPARTMENTS Curated Protein Localization Evidence Scores

The lipid bilayer surrounding an endosome. (Gene Ontology, GO_0010008)

Set type: cellular component
Association: protein-cellular component associations by integrating evidence from manual literature curation
Measurement: association by literature curation

Genes (255):
EHD3, SNX8, SNX4, SNX5, SNX6, SNX1, SNX2, SNX3, JMJD7-PLA2G4B, VAMP8, RET, HLA-DPB1, PML, AP3D1, EHD4, ATG9A, NCF4, VPS11, VPS18, MICALL1, MARCHF8, MARCHF1, RAP2B, TYRP1, MITD1,
KIAA0319, PIKFYVE, MRC1, CLCN3, HLA-DPA1, SPPL2B, GOLIM4, SNF8, ABCA7, EPHB1, RHOB, ZFYVE27, TPCN2, ZFYVE28, RAB21, VPS26A, CD68, CD63, MCOLN1, PMEL, HLA-DRB5, HLA-DRB4, HLA-DRB1, HLA-DRB3, SNX18,
EHD2, HPS6, ARL8B, PACSIN2, STARD3, CFTR, SLC9A7, SLC9A6, TLR3, RABEPK, SCYL2, HLA-DRA, ARL8A, LAMTOR4, LAMTOR5, KIF13A, TMEM106B, AP1G2, SCAMP1, SCAMP2, SCAMP5, VPS33B, LAMTOR3, LAMTOR2, LAMTOR1,
WASHC2C, CLIP3, SLC6A4, EGFR, ZFYVE9, ATP11B, IFITM3, CD1A, CD1C, CD1B, CD1D, TSG101, WIPI1, USP8, NDRG1, RAB11FIP4, RAB11FIP2, RAB11FIP3, ARF6, SNX27, FIG4, UBAP1, RILP, VPS4B, ERBB2,
EHD1, CHMP1A, CCDC6, NDFIP2, JMJD7, APPL2, PLA2G4B, TMEM59, PMEPA1, RUFY1, RBSN, APPL1, RAB8B, RAB8A, STARD3NL, LDLRAD4, OCA2, RAB27B, TPCN1, TMBIM1, SLC29A3, EEA1, WDR44, ITM2B, VPS25,
VTI1B, VPS53, PCM1, VPS52, GRB14, KIF16B, HLA-DQA1, PLEKHF2, HLA-DOB, HLA-DOA, ATP6V0A2, RAB27A, VAC14, SNX10, VPS37B, SLA2, HLA-DQB3, VPS37A, TMEM165, VPS37D, GGA1, VPS39, RAP2A, CHMP7, SNX17,
HLA-DQB1, SNX16, VPS37C, VPS28, LAMP5, RFFL, TICAM2, LAMP2, LAMP1, HLA-DMA, IRF7, SLC9A9, TAB2, RAB15, HLA-A, RAB35, HLA-G, LY96, HLA-F, VPS45, RAB5A, RNF13, CD320, MTMR4, SLC11A2,
CHMP4A, REP15, TLR8, TMEM163, TLR4, TLR7, UBA52, AMN, ANKFY1, EPHA4, TF, TLR9, HLA-B, TAB1, TAB3, CYB561A3, MVB12A, CHMP4B, RPS27A, MVB12B, TRAF6, ATP6V0C, CUBN, ATP6V0B, MYD88,
UBC, UBB, VAMP7, ANXA8L1, WLS, DCSTAMP, HLA-E, HLA-C, CD8B, TICAM1, MAP3K7, STEAP3, ACAP2, ANXA8, ANXA6, SYNDIG1, ANXA2, CLCN6, CLCN5, CLCN4, ATP6V0D1, ATP6V0D2, TBK1, RAP2C, ZFYVE16,
LDLR, CD207, MYO1B, B2M, CD14, ATP6V0A4, FCGR1BP, FCGR1A, IKBKE, TCIRG1, SLC11A1, ATP6V0E1, ATP6V0E2, IRAK4, IRAK2, APOB, RAB12, RAB17, INSR, LLGL1, ATP6V0A1, ECE1, IRAK1, PLEKHF1, SPPL2A,
ZDHHC2, PI4K2A, STX8, TMEM184A, RAB11B
